Organism: Bos taurus
Source: Gene Ontology annotations
Aspect: molecular function
Evidence codes: IEA electronic annotation; ISS sequence or structural similarity

Genes annotated directly (2):
- HDAC1: enables, ISS; IEA
- HDAC8: enables, IEA; ISS

Genes annotated directly: enables, IEA (10):
HDAC2 SIRT2 HDAC5 SIRT1 HDAC6 HDAC10 HDAC7 SIRT3 HDAC9 HDAC3

Further genes annotated to more specific terms (8):
HDAC11 HDAC4 MIER1 SIRT4 SIRT5 SIRT6 SIRT7 SUDS3

GO term: protein lysine deacetylase activity
Catalysis of the reaction: Removal of an acetyl group from a lysine residue in a protein.
Identifier: GO:0033558
Synonyms: protein deacetylase activity
Parent terms: is a deacetylase activity; is a catalytic activity, acting on a protein
Child terms with annotated genes: histone deacetylase activity (20); tubulin deacetylase activity (2)
